Set: SHC-mediated cascade:FGFR4 R-HSA-5654719
Species: Homo sapiens
Database: Enrichr library Reactome 2022
Set type: genes taking part in a curated pathway
Resource: https://reactome.org/download-data

Genes (19):
- SOS1 (SOS Ras/Rac guanine nucleotide exchange factor 1)
- KLB (klotho beta)
- FGF1 (fibroblast growth factor 1)
- NRAS (NRAS proto-oncogene, GTPase)
- FGF9 (fibroblast growth factor 9)
- FGF20 (fibroblast growth factor 20)
- FGF8 (fibroblast growth factor 8)
- GRB2 (growth factor receptor bound protein 2)
- FGF23 (fibroblast growth factor 23)
- FGF16 (fibroblast growth factor 16)
- FGF17 (fibroblast growth factor 17)
- HRAS (HRas proto-oncogene, GTPase)
- FGF6 (fibroblast growth factor 6)
- FGF13 (fibroblast growth factor 13)
- SHC1 (SHC adaptor protein 1)
- FGF4 (fibroblast growth factor 4)
- FGF18 (fibroblast growth factor 18)
- FGFR4 (fibroblast growth factor receptor 4)
- FGF19 (fibroblast growth factor 19)
